Phenotype: Skin-picking
Species: Homo sapiens
Database: Human Phenotype Ontology gene annotations
Description: Repetitive and compulsive picking of skin which results in tissue damage.
Identifier: HP:0012166
Synonyms: Compulsive skin picking; Dermatillomania
Parent terms: is a Self-injurious behavior

Genes with this phenotype in their diseases (13):
- CHD5 (chromodomain helicase DNA binding protein 5): parenti-mignot neurodevelopmental syndrome (OMIM:619873, 1/11)
- CNTNAP2 (contactin associated protein 2): CNTNAP2-related developmental and epileptic encephalopathy (ORPHA:163681, occasional)
- HDAC4 (histone deacetylase 4): 2q37 microdeletion syndrome (OMIM:600430, 2/6)
- HTR2A (5-hydroxytryptamine receptor 2A): obsessive-compulsive disorder (OMIM:164230)
- KDM2B (lysine demethylase 2B): neurodevelopmental disorder with congenital cardiac defects and variable renal and ocular abnormalities (OMIM:621474, 1/1)
- KMT2E (lysine methyltransferase 2E (inactive)): O'Donnell-Luria-Rodan syndrome (OMIM:618512)
- MAGEL2 (MAGE family member L2): Prader-Willi syndrome due to paternal deletion of 15q11q13 type 2 (ORPHA:177904, frequent); Prader-Willi syndrome due to paternal deletion of 15q11q13 type 1 (ORPHA:177901, frequent); Schaaf-Yang syndrome (ORPHA:398069, frequent); 2 more
- NDN (necdin, MAGE family member): Prader-Willi syndrome due to paternal deletion of 15q11q13 type 2 (ORPHA:177904, frequent); Prader-Willi syndrome due to paternal deletion of 15q11q13 type 1 (ORPHA:177901, frequent); Prader-Willi syndrome due to maternal uniparental disomy of chromosome 15 (ORPHA:98754, occasional)
- OCA2 (OCA2 melanosomal transmembrane protein): Prader-Willi syndrome due to paternal deletion of 15q11q13 type 2 (ORPHA:177904, frequent); Prader-Willi syndrome due to paternal deletion of 15q11q13 type 1 (ORPHA:177901, frequent); Prader-Willi syndrome due to maternal uniparental disomy of chromosome 15 (ORPHA:98754, occasional)
- SIM1 (SIM bHLH transcription factor 1): SIM1-related Prader-Willi-like syndrome (ORPHA:398079, frequent)
- SLC6A4 (solute carrier family 6 member 4): obsessive-compulsive disorder (OMIM:164230)
- SNRPN (small nuclear ribonucleoprotein polypeptide N): Prader-Willi syndrome due to paternal deletion of 15q11q13 type 2 (ORPHA:177904, frequent); Prader-Willi syndrome due to paternal deletion of 15q11q13 type 1 (ORPHA:177901, frequent); Prader-Willi syndrome due to translocation (ORPHA:177907, occasional); 1 more
- USP7 (ubiquitin specific peptidase 7): Hao-Fountain syndrome due to 16p13.2 microdeletion (ORPHA:500055, occasional)
